regulation of mitochondrial DNA metabolic process
Saccharomyces cerevisiae S288C, Gene Ontology annotations

Any process that modulates the frequency, rate or extent of mitochondrial DNA metabolic process.

Identifier: GO:1901858
Synonyms: regulation of mitochondrial DNA metabolism; regulation of mtDNA metabolic process; regulation of mtDNA metabolism
Parent terms: is a regulation of DNA metabolic process
Regulates: regulates mitochondrial DNA metabolic process
Child terms with annotated genes: regulation of mitochondrial DNA replication (3); negative regulation of mitochondrial DNA metabolic process (3); positive regulation of mitochondrial DNA metabolic process (3)
Aspect: biological process
Evidence codes: IGI genetic interaction; IMP mutant phenotype

Genes annotated directly (4):
- DNM1 (dynamin-related GTPase DNM1): involved in, IGI with NUC1 (part of mitophagy) PMID:41638207
- MRX6 (Mrx6p): involved in, IMP PMID:31532710
- NUC1 (ribonuclease): involved in, IMP PMID:41638207
- PIM1 (ATP-dependent Lon protease PIM1): involved in, IMP PMID:31532710

Further genes annotated to more specific terms (6):
- CIM1 (mitochondrial HMG-box protein CIM1)
- TIM17 (protein transporter TIM17)
- MHR1 (mitochondrial 54S ribosomal protein mL67 MHR1)
- NTG1 (bifunctional N-glycosylase/AP lyase NTG1)
- RIM1 (Rim1p)
- ILV5 (ketol-acid reductoisomerase)
